Organism: Homo sapiens
Source: miEAA, miRBase Seed family mature

microRNAs (1):
- hsa-miR-4484

microRNA set: AAAGGCG
